Regulator (lncRNA or gene): LINC00589 (long independently transcribed non-coding RNA 589)
Species: Homo sapiens
Database: LncTarD

Positively regulated targets (2):
- CTNNB1 (catenin beta 1): Pancreatic cancer, interact with protein, cell proliferation(+);cell invasion(+);cell growth(+);cell metastasis(+);WNT/beta-catenin signaling pathway(+); PMID 32951177
- FOXP2 (forkhead box P2): Breast cancer, ceRNA(miR-214-3p), cell proliferation(+);tumorigenesis(+);cell cycle(+); PMID 31646574

Negatively regulated targets (3):
- ELAVL1 (ELAV like RNA binding protein 1): Pancreatic cancer, interact with protein, cell growth(+);cell metastasis(+);WNT/beta-catenin signaling pathway(+); PMID 32951177
- HIF1A (hypoxia inducible factor 1 subunit alpha): Non-small cell lung cancer, cell proliferation(+);cell migration(+);cell invasion(+);apoptosis process(-);IL-6/STAT3 signaling pathway(+); PMID 31601776
- IL6 (interleukin 6): Non-small cell lung cancer, cell proliferation(+);cell migration(+);cell invasion(+);apoptosis process(-);IL-6/STAT3 signaling pathway(+); PMID 31601776

Targets reported both ways (1):
- STAT3 (signal transducer and activator of transcription 3): Hepatocellular carcinoma, phosphorylation, tumor-suppressive function(+);IL6/STAT3 signaling pathway(-); Non-small cell lung cancer, cell proliferation(+);cell migration(+);cell invasion(+);apoptosis process(-);IL-6/STAT3 signaling pathway(+); PMID 28746790, 31601776
